Organism: Homo sapiens
Source: Enrichr library Rummagene signatures
Set type: gene sets mined from supplementary tables of open-access papers
Resource: https://rummagene.com/

Labelled down (1553):
AASDHPPT, AASS, ABCA1, ABCC1, ABCC3, ABCC5, ABCG1, ABHD11, ABHD3, ABI1, ABLIM1, ABLIM3, ACAA1, ACAA2, ACACA, ACADSB, ACBD3, ACKR3, ACO2, ACOT8, ACOX1, ACOX3, ACP2, ACP6, ACSL3,
ACSS3, ACTA2, ACTG2, ACTN4, ACTR10, ACVR1, ADAM10, ADAM9, ADCY6, ADD1, ADGRG1, ADGRG6, ADIPOR2, ADNP, ADRA2C, AFAP1, AGAP1, AGRN, AHNAK, AHR, AKAP13, AKAP8L, AKAP9, AKR1C1, AKR1C2,
AKR1C3, AKR1C4, AKTIP, ALAD, ALDH3B2, ALDH4A1, ALDH6A1, ALDH7A1, AMACR, AMIGO2, AMOTL2, AMPH, ANK3, ANKRA2, ANXA2, ANXA2P2, ANXA3, ANXA4, ANXA6, AP1M2, AP2A2, APBB2, APLP2, APMAP, APOD,
APP, APPBP2, APPL2, AQP3, AREL1, ARF4, ARFGAP2, ARHGAP1, ARHGAP12, ARHGAP29, ARHGAP5, ARHGAP8, ARHGDIA, ARHGEF10L, ARHGEF17, ARHGEF3, ARID5B, ARIH1, ARL1, ARL15, ARL4A, ARL4C, ARL6IP5, ARL8B, ARNT2,
ASAH1, ASAP1, ASB9, ATF3, ATG13, ATG14, ATG2A, ATG2B, ATMIN, ATP2A3, ATP2B1, ATP2C2, ATP6AP1, ATP6V0D1, ATP6V0E2, ATP6V1A, ATP6V1B2, ATP6V1D, ATP6V1E1, ATP6V1G1, ATP6V1H, ATP7A, ATP7B, ATP8A1, ATP9A,
ATRX, ATXN1, ATXN2, AUH, AVIL, AVL9, BACE1, BAG6, BAK1, BAMBI, BASP1, BAZ2B, BBLN, BBOF1, BBS4, BCAM, BCAR3, BCAS1, BCAS3, BCKDHA, BCKDHB, BCL2L1, BCL3, BCL7C, BCOR,
BEX4, BHLHE40, BIK, BLNK, BLTP1, BLVRA, BMP4, BMP7, BMPR2, BNIP3L, BPTF, BRD1, BRD2, BRD3, BRD3OS, BRWD1, BSDC1, BST2, BTG1, BTG2, CA5B, CAB39, CACFD1, CACNB3, CALD1,
CALM1, CALML5, CAMK2G, CAMK2N1, CANT1, CAP1, CAPN1, CAPN2, CAPNS1, CARD14, CARMIL1, CASD1, CASK, CASP9, CAST, CAT, CBLB, CBX4, CBX6, CCDC170, CCDC28A, CCDC6, CCDC92, CCDC93, CCN1,
CCN2, CCNG2, CCNI, CCZ1, CCZ1B, CD151, CD164, CD302, CD46, CD47, CD55, CDC14B, CDC14C, CDC42, CDC42EP4, CDC50A, CDH1, CDH3, CDK13, CDK17, CDK19, CDK2AP2, CDK5, CDK7, CDKN1A,
CDKN2A, CDKN2B, CDR2L, CDS2, CEACAM1, CEACAM5, CEACAM6, CEACAM7, CEP104, CERK, CERS2, CERS4, CERT1, CETN2, CFAP206, CFD, CHCHD7, CHD1, CHD3, CHKA, CHMP1B, CHMP5, CHP1, CHST12, CHST15,
CIB1, CIRBP, CKB, CKMT1A, CKMT1B, CLCN3, CLDN1, CLDN3, CLDN4, CLDN9, CLIC3, CLIP1, CLK4, CLMN, CLN3, CLSTN1, CLU, CNKSR1, CNN2, CNP, CNPPD1, COA8, COBL, COBLL1, COG5,
COL18A1, COL4A5, COL5A1, COL9A2, COMMD9, COMT, COPA, COPB1, COPB2, COPG1, COPZ1, COPZ2, COQ10B, COQ6, CORO1B, COX19, CPE, CPT1A, CRABP2, CRAT, CRBN, CREB3L1, CREB3L2, CRIM1, CRIP2,
CRISP3, CRISPLD2, CRK, CRNKL1, CSGALNACT1, CSNK1A1, CSNK1D, CSNK1E, CSRNP2, CSRP1, CST3, CSTA, CSTPP1, CTDSP1, CTDSP2, CTNNA1, CTNNB1, CTNND1, CTNND2, CTSA, CTSB, CTSH, CTSL, CTSV, CTTN,
CUL4B, CUL7, CUX1, CXADR, CXCR4, CYB5R1, CYB5R3, CYBC1, CYFIP2, CYP1A1, CYP4B1, CYRIB, CYTH2, DAB2, DAG1, DALRD3, DAPK3, DBI, DBN1, DBNDD1, DBP, DCLK1, DCP2, DCTN1, DCTN2,
DDA1, DDAH2, DDHD2, DDIT4, DDR1, DDX60, DEGS1, DENND1B, DENND2D, DENND4C, DGKD, DHCR24, DHRS1, DHRS3, DHRS7, DICER1, DIP2C, DKK1, DLX2, DMXL1, DNAAF4, DNAJB2, DNAJC1, DNAJC15, DNAJC16,
DNAJC6, DNAL4, DNM2, DOP1B, DRAM1, DSTN, DSTYK, DUSP1, DUSP10, DUSP2, DUSP3, DUSP4, DUSP8, DVL3, DYNC1H1, DYNC1I2, DYNC1LI1, DYNC2LI1, DYNLRB1, DYNLT1, DYRK1B, DYRK2, EAPP, ECE1, ECH1,
EDN1, EFCAB14, EFEMP1, EFHD1, EFNA1, EFNA4, EFNB2, EFR3A, EGLN3, EGR1, EHD3, EIF2AK1, EIF2AK3, EIF4B, EIF4ENIF1, ELF3, ELF5, ELMO2, ELOVL4, EML2, ENC1, ENO2, ENPP1, ENSA, ENTPD4,
EPAS1, EPHB3, EPHB4, EPOR, EPPK1, EPS8, EPS8L1, EPS8L2, ERBB2, ERBB3, ERBB4, ERCC1, ERGIC3, ERMAP, ERMP1, ESR1, ETFA, ETHE1, ETNK1, EXD2, EXOC7, EZR, F11R, F2RL1, FAM110B,
FAM114A1, FAM13A, FAM149B1, FAM168A, FAM174B, FAM193B, FAM50A, FAM53B, FAM89B, FBN2, FBP1, FBXO11, FBXO28, FBXO3, FBXO38, FERMT2, FEZ2, FGF13, FGFR3, FGFR4, FILIP1L, FKBP9, FLNA, FLOT1, FLOT2,
FMO5, FNBP1, FNBP1L, FOLH1, FOLH1B, FOXI1, FOXJ3, FOXN3, FOXO3, FRAT1, FSCN1, FTH1, FTO, FUCA1, FURIN, FUT8, FXR2, FYCO1, FZD2, FZD4, FZD5, GAA, GABARAP, GABARAPL1, GABARAPL2,
GABARAPL3, GABBR2, GADD45A, GALNT1, GALNT10, GALNT6, GALNT7, GALT, GAPVD1, GAREM1, GAS2L1, GATA2, GATA3, GATA6, GATAD1, GATD3, GBP1, GBP2, GBP3, GCLC, GDF15, GDI1, GGPS1, GGT1, GGT2P,
GGT3P, GGTLC1, GGTLC2, GGTLC3, GIPC1, GLB1, GLG1, GLS, GLTP, GM2A, GNAS, GNB1, GNE, GNPTAB, GNS, GOLGA1, GOLGA3, GOLGA5, GOLGB1, GOLPH3, GPATCH2, GPD1L, GPNMB, GPR107, GPR137B,
GPR37, GPRC5C, GPX3, GPX4, GRAMD2B, GRB10, GRB14, GRB7, GRINA, GRN, GSAP, GSE1, GSTM1, GSTM3, GSTM4, GSTM5, GSTT1, GSTZ1, GTF2B, GTF2I, GTF2IRD1, GTF3C1, GUK1, H1-2, H2AC18,
H2AC19, H2AC4, H2AC7, H2AC8, H2BC13, H2BC5, HADHA, HADHB, HAGH, HBP1, HCAR2, HCAR3, HCFC1R1, HDGFL3, HEATR6, HEBP1, HEBP2, HECTD3, HECTD4, HERC1, HERPUD1, HES1, HEXA, HILPDA, HIP1R,
HIVEP2, HMBOX1, HMGCL, HOPX, HOXB7, HOXC13, HPCAL1, HPN, HS1BP3, HSBP1, HSPA1A, HSPA1B, HTRA1, HYPK, ICA1, ICE1, ID1, ID2, ID3, ID4, IDH1, IDH2, IDH3G, IDS, IER2,
IER3, IER5, IFI27, IFI27L1, IFI27L2, IFI30, IFIT1, IFIT1B, IFNGR1, IFNGR2, IFT122, IFT20, IFT38, IFT88, IGBP1, IGBP1C, IGF2R, IGFBP3, IGFBP5, IGFBP7, IGSF3, IK, IL13RA1, IL1R1, ILK,
INAVA, ING4, INHBB, INPP4A, INPP4B, INPP5J, INPP5K, INPPL1, INSIG2, INSR, IP6K2, IQCK, IQGAP1, IQSEC1, IRF6, IRF7, IRF9, IRX5, ISG15, ITGAV, ITGB1, ITGB4, ITGB6, ITM2C, JAG1,
JAG2, JUN, JUNB, JUP, KAT2B, KATNIP, KCNMA1, KDELR2, KDELR3, KDM3A, KDM4A, KDM5A, KDM5B, KDM6A, KDM6B, KIAA0232, KIAA0319L, KIAA0513, KIDINS220, KIF1B, KIF3B, KIFBP, KITLG, KLF5, KLF6,
KLHDC10, KLHDC2, KLHL24, KMT5B, KPNA6, KRCC1, KRT18, KRT19, KRT4, KRT7, KRT8, KRT81, KRT86, KTN1, KYAT3, KYNU, L1CAM, LAMB1, LAMB2, LAMP1, LAMP2, LAMTOR3, LANCL1, LARP6, LASP1,
LDLR, LDLRAD4, LDOC1, LEPROT, LGALS1, LGALS3, LGALS8, LHFPL2, LIMA1, LIMCH1, LIMK2, LIN37, LIPA, LITAF, LLGL2, LMBRD1, LMCD1, LMF1, LMO4, LOXL2, LPIN1, LPIN2, LPP, LRBA, LRP10,
LRP5, LRRC1, LRRC41, LRRFIP1, LRRK1, LSM14A, LTA4H, LTBP1, LTBP3, LTF, LXN, LYN, LYPD1, LYPD3, MAB21L4, MACO1, MAGED2, MAGEH1, MAN1A2, MAN2A2, MAN2B2, MANBA, MAOA, MAP1B, MAP1LC3B,
MAP1LC3B2, MAP2K6, MAP3K14, MAP4, MAP4K4, MAP7D1, MAP9, MAPK12, MAPK3, MAPK8IP3, MARCKS, MARCKSL1, MARF1, MARK4, MATN2, MB, MBNL2, MBP, MBTPS1, MCCC1, MCL1, MEAF6, MEAK7, MECOM, MED12,
MED13, MED16, MED23, MED8, MEF2A, METRN, METTL25B, MFAP3, MFAP3L, MGAT4B, MGLL, MGST3, MIA3, MID1IP1, MIDEAS, MINPP1, MIOS, MISP, MKNK2, MKRN1, MKRN4P, MLF1, MLF2, MLPH, MMD,
MME, MMUT, MOAP1, MOCS1, MOSPD1, MOSPD3, MPHOSPH8, MPZL2, MRPS14, MSX2, MT1X, MT2A, MTCL1, MTFR1, MUC1, MXD4, MXI1, MXRA7, MYH14, MYH9, MYL12A, MYL12B, MYLIP, MYLK, MYO1B,
MYO1D, MYO5A, MYO6, MZF1, N4BP3, NACC2, NAGK, NAGLU, NAGPA, NAMPT, NAPA, NAXD, NBAS, NBEA, NBR1, NCDN, NCK2, NCOA1, NCOA2, NCOA3, NCOR1, NDFIP1, NDRG1, NDRG3, NDST1,
NDST2, NEBL, NECAB3, NECAP2, NEDD4, NEDD4L, NEDD9, NELL2, NET1, NEU1, NFATC3, NFIB, NINJ1, NIPSNAP1, NIPSNAP2, NME6, NOL3, NOP53, NOTCH1, NOTCH3, NPEPL1, NPTN, NQO1, NR2C1, NRBP1,
NRP1, NT5E, NUAK1, NUCB1, NUDT4, NUMA1, NUPR1, NVL, OAS1, OAT, OBSL1, OCEL1, OCLN, OFD1, OGA, OPTN, ORAI3, OSBPL10, OSBPL2, OSBPL8, OSER1, OSR2, OTUB1, P2RY2, P2RY6,
P4HTM, PACSIN2, PAIP1, PAK2, PALLD, PANK3, PAPSS1, PAQR6, PARVA, PATJ, PATZ1, PAWR, PBX1, PBXIP1, PCDH9, PCDHAC2, PCGF2, PCMTD2, PCSK6, PCTP, PDE4DIP, PDGFA, PDGFB, PDLIM1, PDLIM5,
PDLIM7, PDP1, PDPK1, PDPK2P, PDZRN3, PER2, PEX13, PEX2, PGLS, PGM3, PGRMC2, PHACTR2, PHF11, PHF20, PHLDA3, PHYH, PI4KA, PIAS3, PIEZO1, PIGP, PIK3C2B, PIK3C3, PIK3IP1, PIK3R2, PIK3R3,
PIKFYVE, PINK1, PIP4K2C, PITPNA, PJA1, PJA2, PKIG, PKP2, PLA2G4C, PLBD1, PLCB4, PLCE1, PLD3, PLEC, PLEKHA5, PLEKHB1, PLEKHB2, PLEKHF2, PLG, PLGRKT, PLIN2, PLK2, PLPP2, PLPPR2, PLS1,
PLSCR3, PLXNA1, PLXNA3, PLXNB1, PLXNB2, PMEL, PMEPA1, PMP22, PMPCB, PNISR, PNRC1, POFUT2, POGZ, POLI, POMGNT1, POMT1, POR, PPFIBP1, PPFIBP2, PPL, PPM1A, PPM1H, PPOX, PPP1CB, PPP1R12A,
PPP1R13L, PPP1R2, PPP1R2B, PPP1R2P1, PPP2CB, PPP2R1A, PPP2R5B, PPT1, PRDM4, PREP, PRKAA1, PRKAR1A, PRKAR2B, PRKCD, PRKCZ, PRMT2, PRODH, PRPS1, PRR15L, PRR5, PRRC2B, PRSS22, PRSS8, PSAP, PSD3,
PSEN1, PSG1, PSG3, PSG4, PSG6, PSG7, PSG8, PSG9, PSPC1, PTGER4, PTK6, PTMS, PTOV1, PTP4A2, PTPN12, PTPN13, PTPRF, PTPRK, PTPRU, PTTG1IP, PUM1, PVALB, PXDC1, PXDN, PXN,
QDPR, QKI, QPRT, QSOX1, R3HDM2, R3HDM4, RAB11A, RAB11FIP1, RAB20, RAB22A, RAB26, RAB27B, RAB29, RAB2A, RAB3D, RAB3GAP2, RAB40A, RAB40AL, RAB40B, RAB5A, RAB5B, RAB6A, RAB6C, RAB6D, RAB7A,
RAB9A, RABAC1, RABEP2, RABGAP1, RAI2, RALB, RALGAPA1, RALGAPB, RALGDS, RANBP2, RAP1GAP, RAP1GAP2, RAPGEF2, RASA1, RASL11B, RBKS, RBL2, RBM39, RBM4, RBM47, RBM5, RBMS1, RCAN1, REEP5, RERE,
REST, RETREG1, RETREG3, RETSAT, RFC5, RFNG, RFTN1, RFX5, RGCC, RGL2, RGS17, RGS2, RHBDF1, RHOB, RHOC, RHOQ, RHOT1, RIMS3, RIN2, RING1, RIOK3, RIPK4, RIT1, RMND1, RMND5A,
RMND5B, RND1, RND3, RNF13, RNF43, RNF44, ROCK2, ROGDI, RPL15, RPL22, RPRM, RPS6KA5, RRAGC, RRAGD, RRAS, RSRP1, RTL8A, RTL8B, RTL8C, RTN1, RUBCN, RUNDC3B, RUSF1, RWDD2A, RXRA,
RYBP, S100A10, S100A11, S100A13, SAMD4A, SAP18, SAR1A, SASH1, SAT1, SATB1, SC5D, SCARB2, SCCPDH, SCNN1A, SCO2, SCP2, SCRN1, SCYL3, SDC1, SDC4, SDR39U1, SEC13, SEC14L1, SEC16A, SEC22B,
SEC23A, SEC24A, SEC31A, SECISBP2, SECISBP2L, SELENBP1, SELENOP, SEMA3F, SEMA4C, SERINC1, SERINC3, SERPINB1, SERPINI1, SERTAD3, SESN1, SETD1B, SGCG, SGMS1, SGPL1, SGSH, SGSM2, SGSM3, SH2D4A, SH3BGRL, SH3BGRL3,
SH3BP4, SH3BP5, SH3GL1, SH3GLB2, SH3YL1, SHANK2, SHFL, SHROOM2, SHTN1, SIDT1, SIDT2, SIGIRR, SKIL, SKP1, SLC12A2, SLC12A7, SLC16A2, SLC17A5, SLC24A3, SLC2A10, SLC2A6, SLC31A2, SLC35D2, SLC35E2A, SLC35E2B,
SLC38A1, SLC39A7, SLC41A3, SLC4A1AP, SLC61A1, SLC67A1, SLC6A14, SLC6A8, SLC75A1, SLC9A1, SMAD3, SMAD6, SMAP1, SMARCE1, SMPD1, SMPDL3A, SMTN, SMYD2, SMYD3, SNAI2, SNAP23, SNAPC5, SNCG, SNN, SNTB2,
SNX2, SNX27, SNX4, SNX6, SOCS2, SORL1, SOS2, SOX13, SOX4, SOX9, SP110, SPACDR, SPATA20, SPDEF, SPG11, SPINT1, SPRED2, SPSB3, SPTAN1, SPTBN1, SQSTM1, SRCAP, SREBF1, SREBF2, SRI,
SRP14, SRPK2, SRSF6, SSBP2, SSBP3, SSH3, ST3GAL1, ST3GAL4, ST3GAL5, ST6GAL1, ST8SIA4, STAM2, STAT3, STAT4, STBD1, STC1, STEAP3, STK3, STK38, STK38L, STOM, STON1, STON1-GTF2A1L, STRN4, STX12,
STX18, STX6, STX7, STXBP1, SUN1, SUOX, SUPT4H1, SURF1, SUSD6, SWAP70, SYF2, SYNGR3, SYNJ2BP, SYNRG, SYT17, SYTL2, TAB2, TACC1, TACC2, TACSTD2, TAOK3, TAPBP, TAX1BP1, TAX1BP3, TBC1D17,
TBC1D2, TBC1D30, TBC1D8, TBC1D9, TBCB, TBX3, TCAF1, TCF3, TCF7L2, TCIM, TDRD7, TEAD3, TERF2IP, TFAP2A, TFEB, TFPI, TGFB2, TGFB3, TGFBI, TGFBR2, THBS1, THBS3, TIA1, TIMP3, TJP2,
TLE1, TLE2, TLE5, TM4SF1, TMC6, TMED3, TMEM127, TMEM131L, TMEM132A, TMEM135, TMEM140, TMEM184B, TMEM41B, TMEM43, TMEM59, TMPRSS2, TMSB10, TNFAIP1, TNFRSF11B, TNFRSF12A, TNFRSF21, TNKS2, TNRC6B, TNS2, TNS3,
TOB2, TOGARAM1, TOM1, TOX4, TPK1, TPM1, TPM4, TPP1, TPTEP2-CSNK1E, TRAF4, TRAF5, TRAFD1, TRAK2, TRAM2, TRAPPC2, TRIB1, TRIB2, TRIB3, TRIM2, TRIM24, TRIM62, TRIM8, TRIOBP, TRIP4, TRNAU1AP,
TRPS1, TSC2, TSC22D1, TSC22D3, TSG101, TSNAX, TSPAN1, TSPAN12, TSPAN14, TSPAN15, TSPAN31, TSPAN9, TSPO, TSPYL1, TSPYL2, TSPYL6, TSR3, TTC12, TTC3, TTC39A, TTC9, TUBA1A, TUBB2A, TUFT1, TUG1,
TUT7, TXNIP, TXNRD1, TXNRD2, UAP1L1, UBA1, UBA3, UBE2H, UBE2J1, UBE2L6, UBR2, UBR4, UBXN1, UBXN6, UCKL1, UCP2, UGT1A1, UPK1A, UPK2, UPK3B, UROS, USP11, USP33, USP9X, UST,
UVRAG, VAMP3, VAMP5, VAMP8, VASP, VAT1, VGLL1, VGLL4, VPS13B, VPS13C, VPS13D, VPS28, VPS37C, VPS41, VPS54, VPS72, VTCN1, WASHC3, WASHC5, WBP1L, WDR11, WDR13, WDR26, WDR37, WDR45,
WDR47, WDR6, WDR83OS, WFDC2, WIPF2, WIPI1, WIPI2, WLS, WSB2, WWOX, WWP1, WWP2, WWTR1, YIPF1, YIPF2, YIPF3, YIPF5, YPEL5, ZBTB10, ZC3HAV1, ZCCHC24, ZDHHC11, ZDHHC11B, ZDHHC17, ZDHHC7,
ZER1, ZFAND3, ZFP36L2, ZFTA, ZFTRAF1, ZFYVE26, ZHX2, ZKSCAN1, ZMIZ1, ZMYM2, ZMYM3, ZMYND8, ZNF185, ZNF212, ZNF217, ZNF235, ZNF24, ZNF277, ZNF281, ZNF292, ZNF329, ZNF428, ZNF444, ZNF467, ZNF580,
ZSWIM8, ZXDC, ZYX

Gene list: PMC3225231-1752-0509-5-138-S1.XLS-Late 0 05 Dn Probes Ann txt-Gene
Study: PMC3225231
